Organism: Homo sapiens
Source: TFLink, small-scale evidence

Targets (1):
- NCF2 (neutrophil cytosolic factor 2): inferred by curator [TRRUST]; PMID 20025940, 29087512

Transcription factor: MED15 (mediator complex subunit 15)
